GOBP_PIRNA_MEDIATED_HETEROCHROMATIN_FORMATION
Mus musculus, MSigDB 2026.2.Mm, GO biological process

piRNA-mediated heterochromatin formation

Exact source: GO:0140966

Members (18):
- Ddx4 (DEAD box helicase 4)
- Dnmt3a (DNA methyltransferase 3A)
- Dnmt3b (DNA methyltransferase 3B)
- Dnmt3l (DNA methyltransferase 3-like)
- Fkbp6 (FK506 binding protein 6)
- Gm52993 (predicted gene, 52993)
- Mael (maelstrom spermatogenic transposon silencer)
- Mov10l1 (Mov10 like RISC complex RNA helicase 1)
- Piwil1 (piwi-like RNA-mediated gene silencing 1)
- Piwil2 (piwi-like RNA-mediated gene silencing 2)
- Piwil4 (piwi-like RNA-mediated gene silencing 4)
- Spin1 (spindlin 1)
- Spocd1 (SPOC domain containing 1)
- Tdrd1 (tudor domain containing 1)
- Tdrd12 (tudor domain containing 12)
- Tdrd5 (tudor domain containing 5)
- Tdrd9 (tudor domain containing 9)
- Tex15 (testis expressed gene 15 meiosis and synapsis associated)
